TMP catabolic process
Rattus norvegicus, Gene Ontology annotations

The chemical reactions and pathways resulting in the breakdown of TMP, ribosylthymine monophosphate.

Identifier: GO:0046045
Synonyms: TMP breakdown; TMP catabolism; TMP degradation
Parent terms: is a pyrimidine ribonucleoside monophosphate catabolic process; is a pyrimidine ribonucleotide catabolic process; is a TMP metabolic process
Aspect: biological process
Evidence codes: IEA electronic annotation; ISO sequence orthology

Genes annotated directly (3):
- Dpyd (dihydropyrimidine dehydrogenase): involved in, ISO
- Nt5m (5',3'-nucleotidase, mitochondrial): involved in, IEA; ISO
- Nt5c (5', 3'-nucleotidase, cytosolic): involved in, ISO
